box C/D snoRNP assembly
Rattus norvegicus, Gene Ontology annotations

The aggregation, arrangement and bonding together of proteins and a box C/D snoRNA to form a box C/D small nucleolar ribonucleoprotein (snoRNP) complex.

Identifier: GO:0000492
Synonyms: box C/D small nucleolar ribonucleoprotein complex assembly
Parent terms: is a small nucleolar ribonucleoprotein complex assembly
Aspect: biological process
Evidence codes: IBA biological aspect of ancestor; IEA electronic annotation; ISO sequence orthology

Genes annotated directly (7):
- Nopchap1 (NOP protein chaperone 1): involved in, IEA; ISO
- Nufip1 (nuclear FMR1 interacting protein 1): involved in, IBA; IEA; ISO
- Pih1d1 (PIH1 domain containing 1): involved in, IBA; IEA; ISO
- Ruvbl1 (RuvB-like AAA ATPase 1): involved in, IBA
- Snu13 (small nuclear ribonucleoprotein 13): involved in, ISO
- Taf9 (TATA-box binding protein associated factor 9): involved in, ISO
- Znhit6 (zinc finger, HIT-type containing 6): involved in, IEA; ISO
